Organism: Homo sapiens
Source: miEAA, GO Annotations indirect mature

microRNAs (26):
hsa-miR-6888-3p hsa-miR-374c-5p hsa-miR-429 hsa-miR-6809-3p hsa-miR-4768-5p hsa-miR-3191-5p hsa-miR-200c-3p hsa-miR-4680-5p hsa-miR-632 hsa-miR-655-3p hsa-miR-3664-5p hsa-miR-4679 hsa-miR-4677-3p hsa-miR-6833-3p hsa-miR-155-5p hsa-miR-200b-3p hsa-miR-4676-3p hsa-miR-452-5p hsa-miR-27b-3p hsa-miR-4288 hsa-miR-892c-3p hsa-miR-4294 hsa-miR-8084 hsa-miR-296-3p hsa-miR-1231
hsa-miR-3120-5p

microRNA set: vitamin D 24-hydroxylase activity (GO:0070576)
